# stress-induced childhood-onset neurodegeneration with variable ataxia and seizures

Organism: Xenopus tropicalis
Source: Alliance of Genome Resources disease annotations
Evidence codes: IEA electronic annotation

A neurodegenerative disease characterized by variable ataxia and seizures, has material basis in homozygous mutation in the ADPRHL2 gene on chromosome 1p34, and has symptom seizures, muscle weakness, giat ataxia, impaired speech, hearing loss, and cerebellar atrophy.

Associated genes (2):
- adprs (ADP-ribosylserine hydrolase): implicated via orthology, IEA based on ADPRS (Hsa)
- parg (poly(ADP-ribose) glycohydrolase): implicated via orthology, IEA based on Parg (Dme)

Identifier: DOID:0070352
Synonyms: ADPRHL2-RELATED DISORDER; ADPRS-RELATED CONDITION; CONDSIAS; NEURODEGENERATION, CHILDHOOD-ONSET, STRESS-INDUCED, WITH VARIABLE ATAXIA AND SEIZURES
Parent terms: is a autosomal recessive disease; is a neurodegenerative disease; is a epilepsy; is a Ataxia
